Organism: Homo sapiens
Source: Rat Genome Database disease ontology annotations
Evidence codes: EXP inferred from experiment; IAGP association of genotype and phenotype; ISS sequence or structural similarity

Genes annotated directly (1):
- GJA1 (gap junction protein alpha 1): EXP from CTD; IAGP from OMIM; IAGP from ClinVar PMID:11470490; 3 more

Disease: autosomal recessive craniometaphyseal dysplasia
A craniometaphyseal dysplasia that has material basis in homozygous mutation in the GJA1 gene on chromosome 6q22.
Identifier: DOID:0080802
Synonyms: CMDR; craniometaphyseal dysplasia, autosomal recessive type
Parent terms: is a autosomal recessive disease; is a craniometaphyseal dysplasia; is a Crouzon syndrome
